Cell type: Glutamatergic neuron, Brain
Species: Mus musculus
Database: CellMarker 2.0
Cell Ontology: CL:0000679
Papers: Scalable analysis of cell-type composition from single-cell transcriptomics using deep recurrent learning. Nature methods 2019 (PMID 30886411) | Molecular and anatomical organization of the dorsal raphe nucleus. eLife 2019 (PMID 31411560) | Distinct subnetworks of the thalamic reticular nucleus. Nature 2020 (PMID 32699411) | Cell Type-Specific Nuclei Markers: The Need for Human Brain Research to Go Nuclear. The Neuroscientist : a review journal bringing neurobiology, neurology and 2021 (PMID 34459315) | Comprehensive analyses of RNA-seq and genome-wide data point to enrichment of neuronal cell type subsets in neuropsychiatric disorders. Molecular psychiatry 2021 (PMID 34719691) | Chronic Stress Induces Coordinated Cortical Microcircuit Cell-Type Transcriptomic Changes Consistent With Altered Information Processing. Biological psychiatry 2021 (PMID 34861977)
Tissue: Brain
Condition: normal

Marker genes (12):
- Ctss (cathepsin S): experiment (PMID 30886411)
- Gad1 (glutamate decarboxylase 1): experiment (PMID 30886411)
- Gad2 (glutamic acid decarboxylase 2): experiment (PMID 30886411)
- Gja1 (gap junction protein, alpha 1): experiment (PMID 30886411)
- Myl9 (myosin, light polypeptide 9, regulatory): experiment (PMID 30886411)
- Olig1 (oligodendrocyte transcription factor 1): experiment (PMID 30886411)
- Slc17a6 (solute carrier family 17 (sodium-dependent inorganic phosphate cotransporter), member 6): experiment (PMID 30886411, 31411560)
- Slc17a7 (solute carrier family 17 (sodium-dependent inorganic phosphate cotransporter), member 7): experiment (PMID 34719691, 34861977)
- Slc17a8 (solute carrier family 17 (sodium-dependent inorganic phosphate cotransporter), member 8): experiment (PMID 31411560)
- Slc32a1 (solute carrier family 32 (GABA vesicular transporter), member 1): experiment (PMID 30886411)
- Tbr1 (T-box brain transcription factor 1): experiment (PMID 34459315)
- Xdh (xanthine dehydrogenase): experiment (PMID 30886411)
